FOXK2 (forkhead box K2)
Homo sapiens, ChEA3 tissue library, breast

Content: genes co-expressed with the factor in samples of this tissue

Co-expressed genes (300):
RP11-215C7.3, AC007064.29, OR1Q1, RP11-18M17.1, OR52I2, ARHGAP25, OVOL2, KRT8P50, GAPDHS, SFTPA3P, COX6CP11, IGKV3OR2-5, IGKV2-19, AC079112.1, RP11-165D20.1, RP1-232L24.5, OR6C74, KRTAP5-3, NPBWR1, PIGQP1, MTND4P3, IGKV2-38, OR9I1, COX6CP3, MAGEB6B,
CDRT15P14, GS1-542M4.3, SIGLEC26P, CTD-2028E8.1, RP11-552J9.11, IGHV3-76, RP11-769N21.2, RP11-564H18.1, VN1R70P, GLB1L2, AC068287.1, KRTAP4-4, BDH2P1, CTB-179I1.3, AC093106.4, PPP3R2, RP11-305E17.4, TBC1D21, CLDN25, UQCRHP4, KRTAP9-4, PPIAL4E, AC010975.2, MTND5P8, CT47B1,
CTD-2319I12.9, RP11-178C3.7, KRTAP9-9, OR10R1P, TAS2R16, RP1-154J13.2, BP-2168N6.1, RP11-407A16.1, RP11-38O23.7, RP11-583F24.4, RP4-666O22.3, RPS26P56, RP1-192P9.1, OR5T1, MROH2B, KRT18P58, XCL2, RP1-20N18.4, MTND4P10, OR5BB1P, RP11-541M12.3, OR4L1, CTD-2522B17.8, CTD-2194F4.2, VN1R67P,
PPP1R10P1, KRTAP10-1, IGLVIV-53, OR4F28P, OR1B1, RPS3P2, RP11-464I4.1, RPL7P31, RP4-614C10.5, AF213884.1, APOBEC1, RP11-10F11.4, DEFB118, TAAR3P, RP11-492O8.1, AC016894.1, PRMT8, RP13-147D17.1, AJAP1, GLDCP1, PNPT1, PPP2R2DP1, NMNAT1P5, HNRNPFP1, QTRT1,
PKMP4, TAS2R9, URAD, PEX12P1, FAM90A23, SOX1, RP11-814M22.2, ART2BP, UBE2NP1, KRT18P54, RP11-498E11.2, PHF7, TMPPE, WNT4, ZNF788P, KCND3, ABHD17AP6, FAM47B, KNOP1P3, AC004006.2, HADHAP1, H2AC11, MSRB1P1, RPS3AP3, ZWILCH,
RP11-255A11.4, OR1L3, AQP7P5, LKAAEAR1, TRAV3, ZNF366, CTD-2616J11.15, RP11-28O3.1, EEF1DP6, RP13-88F20.1, RP11-583F24.3, RP11-321E2.5, C16orf78, EXOC5P1, LAPTM4BP1, RP11-527L4.9, GRAMD4P4, AC087762.1, SLC25A38P1, CH507-216K13.1, PA2G4P1, KRT125P, RP11-552J9.1, OR10G6, RP11-375N15.1,
RP5-967N21.2, TRIM51BP, AC000078.5, C2orf69P1, OR7L1P, OR1L1, HPCA, RP11-571M6.15, VN1R5, IGHV3-33-2, RP11-471G13.2, CT47A11, RP11-747H12.1, SRGAP3, TRIM80P, PCOTH, RP11-6K23.1, OTX2, RP11-46I8.4, CBL, OR2T7, HMGN1P28, MYBPC2, RP11-369K17.2, HMGB1P18,
FAM166AP5, POM121L2, RP11-344N17.15, CEP72, ENPP7P12, RP11-384B12.3, NDUFB4P5, GHC-602D8.2, IGKV2D-38, NKAIN1P1, CNN2P7, ALPI, OR2T4, RP11-404K5.3, RAC1P5, LINC00265-2P, RP11-154P18.2, PIK3R6, RP11-147I11.1, IGHVIII-76-1, PRR25, RP11-459O16.7, ACSM5P1, ASS1P10, RP11-409C19.2,
RP11-125A15.3, RPS23P3, RP11-552J9.9, PRDX4P1, TAS2R8, SLC9B1P1, AC007389.2, RP13-347D8.7, PRSS50, NPIPB7, RP3-355L5.3, TOP3BP1, CIR1P3, RP11-693I21.1, CTD-2571L23.9, RP11-445P17.5, MROH5, RP11-285M22.2, SLC15A5, IGKV2-18, AADACL4, SSU72L5, MRPS21P8, RP11-93M12.1, C11orf40,
AP000435.3, MTND4P33, DEFB121, RPL31P20, PRMT7, RP13-77O11.8, SSX15P, JAKMIP1, RIT2, OPN1MW2, SRD5A1P1, KRTAP4-12, RPL23AP80, RP11-126O22.11, L34079.2, RP11-206F17.2, KRTAP10-8, RP11-159H20.3, RP11-301M17.1, RP1-223D17.1, RP11-281J9.1, KRT16P4, ELMO2P1, RP11-349G13.3, RPS26P24,
RP11-504E21.1, CHMP4A, RP11-345E19.2, NMNAT1P4, NDUFA12P1, SAGE2P, FEM1AP3, SPAM1, AKR1B10P2, AC092162.2, CRYGFP, RP11-294C11.3, UBE2CP2, KCNC1, KRTAP11-1, RP11-126O22.2, AC009474.1, CTA-963H5.5, ARIH2P1, CRHR1, BNIP3P20, AC003958.1, KRT41P, KCNN2, FAM8A6P,
RP11-177C12.1, OR4A41P, RP11-115N12.1, RIBC2, HSPA8P17, AC004062.2, ISLR2, LRRC53, RP11-603K19.1, GPRASP1, DGKK, DUX4L29, BTF3P14, AC021106.1, GCNT1P2, RP11-87N24.1, MAGEC3, LCN15, GS1-164F24.1, IGHV3-79, LYARP1, SPATA31B1P, ARF1P2, AF254982.2, RP1-321E8.5
